Organism: Caenorhabditis elegans
Source: WormCat

Genes (18):
- cnt-2 (Arf-GAP with ANK repeat and PH domain-containing protein cnt-2)
- Y54E10BR.2 (ADP-ribosylation factor-related protein 1)
- evl-20 (ADP-ribosylation factor-like protein 2)
- bris-1 (SEC7 domain-containing protein)
- Y106G6G.2 (SEC7 domain-containing protein)
- arle-14 (ARF7 effector protein C-terminal domain-containing protein)
- arl-3 (ADP-ribosylation factor-like protein 3)
- elmd-1 (ELMO domain-containing protein;ELMO domain-containing protein C56G7.3)
- F23H11.4 (Rho-GAP domain-containing protein)
- arl-8 (ADP-ribosylation factor-like protein 8B)
- cnt-1 (ANK_REP_REGION domain-containing protein;Arf-GAP with coiled-coil, ANK repeat and PH domain-containing protein 2;Truncated cnt-1)
- F54C8.7 (AH domain-containing protein)
- arl-5 (ADP-ribosylation factor-like protein 5)
- arc-1 (E3 ubiquitin-protein ligase arc-1)
- grp-1 (GTP exchange factor for ARFs 1)
- rfgp-1 (ADP-ribosylation factor GTPase-activating protein 1)
- arl-13 (ADP-ribosylation factor-like protein 13B)
- rfgp-2 (ARF GTPase activating Protein)

Category: Signaling: small GTPase: ARF
